Organism: Homo sapiens
Source: Enrichr library TRANSFAC and JASPAR PWMs
Set type: genes with a predicted binding motif of a transcription factor near the promoter
Resource: http://jaspar.genereg.net/html/DOWNLOAD/

Genes (58):
- MIR3687
- TNF (tumor necrosis factor)
- ADD3 (adducin 3)
- C6 (complement C6)
- EHMT1 (euchromatic histone lysine methyltransferase 1)
- MIR3648-1 (microRNA 3648-1)
- ZFP57 (ZFP57 zinc finger protein)
- TRIM26 (tripartite motif containing 26)
- WASHC2A (WASH complex subunit 2A)
- VARS1 (valyl-tRNA synthetase 1)
- TMC6 (transmembrane channel like 6)
- IRGQ (immunity related GTPase Q)
- GTPBP6 (GTP binding protein 6)
- TNXB (tenascin XB)
- DDX39B (DExD-box helicase 39B)
- REXO1L2P (REXO1 like 2, pseudogene)
- BRD2 (bromodomain containing 2)
- LOC401242
- CKB (creatine kinase B)
- CGREF1 (cell growth regulator with EF-hand domain 1)
- ATP6V1G2-DDX39B (ATP6V1G2-DDX39B readthrough (NMD candidate))
- FCGR1BP (Fc gamma receptor Ib, pseudogene)
- HCP5 (HLA complex P5)
- PRRC2A (proline rich coiled-coil 2A)
- LSM2 (LSM2 homolog, U6 small nuclear RNA and mRNA degradation associated)
- CYP21A2 (cytochrome P450 family 21 subfamily A member 2)
- C15orf62 (chromosome 15 open reading frame 62)
- ZFP41 (ZFP41 zinc finger protein)
- CUL4A (cullin 4A)
- GPHRB (golgi pH regulator B)
- TCF19 (transcription factor 19)
- REXO1L1P (REXO1 like 1, pseudogene)
- HCG26 (HLA complex group 26)
- HSD11B1L (hydroxysteroid 11-beta dehydrogenase 1 like)
- PDE9A (phosphodiesterase 9A)
- KNDC1 (kinase non-catalytic C-lobe domain containing 1)
- LINC00685 (long independently transcribed non-coding RNA 685)
- TNFRSF25 (TNF receptor superfamily member 25)
- TRIM40 (tripartite motif containing 40)
- N4BP2L1 (NEDD4 binding protein 2 like 1)
- EHMT2 (euchromatic histone lysine methyltransferase 2)
- CTAGE4 (CTAGE family member 4)
- CCNL2 (cyclin L2)
- MILR1 (mast cell immunoglobulin like receptor 1)
- RNF39 (ring finger protein 39)
- CSRP1 (cysteine and glycine rich protein 1)
- RFLNB (refilin B)
- GNL1 (G protein nucleolar 1)
- CSMD3 (CUB and Sushi multiple domains 3)
- NEU1 (neuraminidase 1)
- ZKSCAN4 (zinc finger with KRAB and SCAN domains 4)
- SLC29A1 (solute carrier family 29 member 1 (Augustine blood group))
- FLOT1 (flotillin 1)
- PRRG3 (proline rich and Gla domain 3)
- HLA-E (major histocompatibility complex, class I, E)
- NBPF14 (NBPF member 14)
- DDR1 (discoidin domain receptor tyrosine kinase 1)
- SLC25A26 (solute carrier family 25 member 26)

Set: Myf (human)
